flap-structured DNA binding
Xenopus tropicalis, Gene Ontology annotations

Binding to a flap structure in DNA. A DNA flap structure is one in which a single-stranded length of DNA or RNA protrudes from a double-stranded DNA molecule.

Identifier: GO:0070336
Parent terms: is a DNA binding
Aspect: molecular function
Evidence codes: IBA biological aspect of ancestor

Genes annotated directly (1):
- fan1 (FANCD2/FANCI-associated nuclease 1): enables, IBA
